Meningococcal meningitis
Homo sapiens, DisGeNET, all sources

UMLS: C0025294
Class: Disease or Syndrome

Score 0.3 or more (3):
- C9 (complement C9)
- CFP (complement factor properdin)
- SLC11A1 (solute carrier family 11 member 1)

Score 0.1 to 0.3 (2):
- MMP9 (matrix metallopeptidase 9)
- MMP13 (matrix metallopeptidase 13)

Score below 0.1, mostly text-mined (12):
- TLR2 (toll like receptor 2)
- TLR9 (toll like receptor 9)
- C6 (complement C6)
- TLR4 (toll like receptor 4)
- C5 (complement C5)
- C7 (complement C7)
- CASP1 (caspase 1)
- ATN1 (atrophin 1)
- CFH (complement factor H)
- MBL2 (mannose binding lectin 2)
- TLR7 (toll like receptor 7)
- NOD2 (nucleotide binding oligomerization domain containing 2)
